Organism: Macaca mulatta
Source: Gene Ontology annotations
Aspect: molecular function
Evidence codes: IEA electronic annotation

Genes annotated directly: enables, IEA (4):
GJA1 GJA3 GJA5 PANX3

GO term: gap junction hemi-channel activity
A wide pore channel activity that enables the transport of a solute across a membrane via a gap junction hemi-channel. Two gap junction hemi-channels coupled together form a complete gap junction.
Identifier: GO:0055077
Synonyms: connexon channel activity
Parent terms: is a wide pore channel activity; part of gap junction channel activity
